microRNA set: CSTF2
Species: Homo sapiens
Database: miEAA, miRTarBase mature

microRNAs (66):
hsa-let-7a-3p hsa-let-7b-3p hsa-let-7f-1-3p hsa-miR-124-5p hsa-miR-1297 hsa-miR-149-5p hsa-miR-205-3p hsa-miR-224-5p hsa-miR-26a-5p hsa-miR-26b-5p hsa-miR-300 hsa-miR-3170 hsa-miR-3175 hsa-miR-328-5p hsa-miR-342-5p hsa-miR-375-3p hsa-miR-381-3p hsa-miR-3960 hsa-miR-3973 hsa-miR-4282 hsa-miR-4285 hsa-miR-4447 hsa-miR-4465 hsa-miR-4467 hsa-miR-4472
hsa-miR-4479 hsa-miR-4635 hsa-miR-4651 hsa-miR-4664-5p hsa-miR-4666a-3p hsa-miR-4695-5p hsa-miR-4723-5p hsa-miR-4738-3p hsa-miR-498-5p hsa-miR-510-3p hsa-miR-520g-3p hsa-miR-520h hsa-miR-539-5p hsa-miR-5572 hsa-miR-561-3p hsa-miR-5698 hsa-miR-608 hsa-miR-6505-5p hsa-miR-6731-5p hsa-miR-6737-5p hsa-miR-6747-5p hsa-miR-6756-5p hsa-miR-6759-3p hsa-miR-6766-5p hsa-miR-6795-5p
hsa-miR-6803-5p hsa-miR-6812-5p hsa-miR-6819-5p hsa-miR-6855-5p hsa-miR-6870-5p hsa-miR-6885-5p hsa-miR-6887-5p hsa-miR-7109-5p hsa-miR-7111-5p hsa-miR-765 hsa-miR-8072 hsa-miR-8084 hsa-miR-8085 hsa-miR-92a-1-5p hsa-miR-92a-2-5p hsa-miR-98-3p
